Structure: M.vrpap
Species: Caenorhabditis elegans
Database: Alliance of Genome Resources curated wild-type expression
Description: Post-embryonic cell of pedigree M.vrpap.
Identifier: WBbt:0007202
Parent terms: is a post-embryonic cell; is a body wall muscle cell from M lineage; is a VLR

Genes expressed here (3):
- fozi-1 (Formin-homology and zinc finger domains protein 1): (Nematoda Life Stage, immunohistochemistry) PMID:17138663
- lin-12 (lin-12/Notch intracellular domain): (Nematoda Life Stage, in situ reporter) PMID:8647389
- sem-2 (Transcription factor sem-2): (Nematoda Life Stage, in situ reporter) PMID:21307099
